Organism: Synechococcus elongatus PCC 7942
Source: iModulonDB, dataset elprecise300
Method: independent component analysis of an RNA expression compendium
Expression variance explained: 1.14%

Member genes:
- Synpcc7942_0610
- Synpcc7942_0808
- Synpcc7942_1217
- Synpcc7942_1414
- Synpcc7942_1745
- Synpcc7942_1746
- Synpcc7942_1784
- Synpcc7942_B2616

iModulon: sigA2 iModulon
Category: functional
